Organism: Homo sapiens
Source: DoRothEA
Confidence scale: A (highest, curated) to E (lowest, predicted from motifs or co-expression)

Confidence A, negative mode of regulation (3):
- CDK2 (cyclin dependent kinase 2)
- DST (dystonin)
- FOXP3 (forkhead box P3)

Confidence A, positive mode of regulation (29):
IFIT3, CCL5, TP53, TAP1, EIF2AK2, IL5, CASP7, CIITA, TAP2, IFNA1, HLA-G, CYBB, CXCL10, IL12B, IRF2, PSMB9, CEACAM1, IL27, RIGI, OGN, IL4, TNFSF10, CD40, IL12A, IFNB1,
SOCS1, IL10, IL15, HLA-A

Transcription factor: IRF1 (interferon regulatory factor 1)
